hsa-miR-139-3p
Homo sapiens, Enrichr library TargetScan microRNA 2017

Set type: predicted targets of a microRNA
Resource: http://www.targetscan.org/

Genes (881):
AASS, ABCB5, ABCF3, ABL2, ABR, ACADSB, ACBD7, ACER3, ACOT13, ACOX1, ACSL6, ACVR2B, ADAM19, ADAMTS16, ADARB1, ADPRH, ADPRHL1, AFF3, AFG2A, AGMO, AIRE, AK1, AK3, AKIRIN1, AKR1D1,
AKT1S1, ALDH1B1, ALLC, ALYREF, ANKFY1, ANKRD12, AP1M1, AP1S3, AP3S2, APBA1, ARF3, ARFGAP1, ARFGAP2, ARFGAP3, ARGFX, ARHGAP10, ARHGAP26, ARHGEF38, ARID2, ARL17A, ARPIN-AP3S2, ASB11, ASB13, ASCL1, ASPH,
ASTN1, ATCAY, ATG14, ATP11A, ATP1B2, ATP7A, ATP8B2, B3GALT6, BARHL1, BAZ2B, BBS5, BBX, BCDIN3D, BCL2L2-PABPN1, BCL7A, BCLAF3, BICRAL, BLOC1S3, BLTP3A, BNIP3L, BORCS6, BRIP1, BRSK2, BSDC1, BTBD2,
BTBD6, C16orf54, C17orf75, C19orf25, C1orf198, C1QTNF6, C2CD4A, C2orf15, C5orf24, C6orf132, CA5B, CAB39L, CABP4, CACNA1I, CACNG8, CADM1, CADPS, CALHM1, CALML3, CALY, CAMTA2, CARF, CASP6, CASP8, CASZ1,
CBFA2T3, CCDC142, CCDC69, CCL5, CCND1, CCNJ, CCT5, CD1D, CD300C, CD5, CD52, CD82, CD84, CD99L2, CDC6, CDH6, CDK14, CDKL2, CDKN1A, CDT1, CEBPA, CELF2, CELSR1, CEMIP2, CENPBD1P,
CENPO, CENPP, CEP126, CEP170B, CERK, CERS3, CFAP300, CFLAR, CGNL1, CHMP4C, CHMP6, CHST15, CINP, CLDN6, CLIP2, CLMN, CLSTN2, CLUH, CLYBL, CMTM4, CNTLN, COA7, COG5, COL4A4, COMMD9,
CORO2A, COX15, COX19, CPT1A, CRAMP1, CREBBP, CRPPA, CRTC1, CRX, CSF3, CSMD1, CSMD2, CSNK1D, CTC1, CTDSP1, CTSB, CUX1, CYCS, CYP20A1, CYP26B1, DAP3, DAPK1, DCAF12L1, DCAF16, DCAF7,
DCTN5, DDA1, DDX51, DEF8, DENND4C, DENND5B, DERL3, DFFA, DIABLO, DIPK2B, DLAT, DLGAP2, DLL3, DLL4, DLX2, DMC1, DNAJC21, DNAJC22, DNAJC28, DNAL1, DNM1L, DPYSL2, DSC1, DSG2, DSG3,
DUSP15, DUSP26, DUSP7, DUSP9, EDA, EID2B, EIF2A, EIF3I, EIF3L, ELAVL1, ELFN2, ELK4, ELP5, EMID1, EMP2, ENDOV, ENGASE, ENTPD2, ENTPD4, EOLA1, EPAS1, EPB41, EPG5, ERCC4, ERLIN2,
ERP44, ESRRG, ESYT2, EXOC3-AS1, F7, FAAP24, FAF1, FAHD1, FAM131B, FAM171A1, FAM193A, FAM222B, FAM32A, FAM3A, FAM76A, FAM89B, FBLIM1, FBXL18, FBXO27, FBXO48, FDXR, FERRY3, FGFR2, FHIP2B, FLT1,
FLYWCH1, FOSB, FOSL2, FOXL2, FOXP4, FOXRED2, FPR1, FPR3, FRYL, FSCN1, FSTL3, FUNDC2, FUZ, FXN, GAB1, GABRB3, GALNS, GARRE1, GAS7, GATAD1, GATD1, GBP4, GCDH, GDPD1, GEMIN7,
GEMIN8, GFAP, GFOD1, GGCX, GGPS1, GIGYF1, GIPR, GJB1, GJC1, GK5, GLIPR2, GNB5, GOLGA3, GOLGA6L1, GOLGA6L6, GOLGA7, GOSR1, GP1BB, GP5, GPAT4, GPATCH8, GPKOW, GPR146, GPR173, GPR88,
GPRIN1, GPX3, GPX7, GRB2, GREM2, GRK3, GRK4, GRM5, GTF2H5, GUCA1B, H2AC18, H2AC19, HAND2, HIF1AN, HIP1, HLA-DPB1, HMGN3, HOXB6, HOXD8, HVCN1, IAPP, ICA1L, IDO1, IDS, IER2,
IL17D, IL17RA, IL17RD, IL17REL, IL1R1, IL2RG, INAFM1, ING5, INKA2, INPP5E, INPP5K, INTS7, IPO8, IPPK, IRF1, ISL1, ISLR2, ITGAL, ITIH5, ITPKA, ITPRIPL2, IVL, JAKMIP3, JMJD4, JMJD7,
JRK, JUND, KAZN, KBTBD11, KBTBD12, KBTBD6, KCMF1, KCNA7, KCNC4, KCNE1, KCNIP3, KCNK3, KCNN3, KCNQ1, KDM2A, KDM3B, KDM4A, KDM7A, KIAA0513, KIAA1328, KIAA1671, KIF1B, KIF5A, KLF5, KLHDC7B,
KLHL18, KLK5, KMT5A, KNDC1, L1TD1, LAD1, LAGE3, LAMP1, LAMTOR3, LBP, LDLR, LDLRAD2, LDLRAD3, LENG8, LHFPL3, LIMS1, LINC00598, LINC02908, LMTK2, LMTK3, LONRF2, LPL, LPP, LRATD2, LRCH4,
LRP2, LRP6, LRPAP1, LRPPRC, LRRC27, LRRC45, LRRC58, LRRC61, LRRN4, LSM12, LYNX1, LYRM7, MAB21L3, MACO1, MAGI2, MANEAL, MAP3K13, MAP4K4, MAP7, MAP7D3, MAPK1, MAPK14, MARCHF3, MARVELD3, MAU2,
MAX, MBOAT2, MCF2L, MCTS1, MCUR1, MED15, MED16, MED18, MEOX1, METTL13, METTL22, MGAT4A, MINDY2, MLC1, MLLT6, MMP28, MNT, MOB4, MOBP, MPPE1, MPRIP, MREG, MRI1, MRO, MRPL52,
MRPS10, MRPS27, MSANTD1, MSI1, MSRB2, MTDH, MTMR12, MUL1, MVB12B, MXD4, MYL3, MYLK3, MYLK4, MYRIP, N4BP3, NAA15, NAT16, NCF1, NDUFA10, NDUFS1, NEFL, NEK8, NEURL4, NFASC, NFATC1,
NFIX, NFKBIE, NHEJ1, NIN, NIPBL, NKIRAS2, NKX2-2, NKX2-5, NLRP9, NMT2, NOD2, NOS3, NPHS1, NPRL3, NPTX1, NPTXR, NRP1, NRXN1, NSL1, NUDT16L1, NUFIP2, NUP58, NUTM2D, OBSL1, OLIG1,
OPA3, ORAI1, ORAI2, OSBPL7, OTUD6A, P2RY8, PABPN1, PACS1, PACSIN1, PAICS, PALM, PALS1, PAN2, PARVA, PAX2, PBLD, PCLAF, PCYOX1, PDCD7, PDE11A, PDE4C, PDE6A, PDE7B, PDGFRL, PDPK1,
PEAK1, PEAK3, PFKFB3, PFKL, PGAM5, PGBD5, PGP, PHACTR4, PHF19, PHYHIP, PIANP, PIK3R1, PIK3R2, PIP4K2A, PITPNM2, PKD1, PKP1, PLA2G12A, PLBD2, PLCB3, PLCG1, PLEKHA2, PLEKHA8, PLEKHM1, PLEKHM3,
PLK4, PLP1, PLXDC1, PMEPA1, PNPLA5, PNPT1, POFUT2, POLH, PPA2, PPARA, PPIL2, PPM1B, PPM1F, PPM1H, PPP1R13B, PPP1R3B, PPP6R2, PRCD, PRELP, PRIMA1, PRKCQ, PRKCZ, PRKN, PRKX, PRMT8,
PRR14L, PRRC2B, PRRT3, PRSS53, PSAPL1, PSD3, PSIP1, PSMB2, PSME3IP1, PTAFR, PTGDR2, PTGFRN, PTMA, PTPRN2, PURB, PWP2, PYM1, PYY, QKI, QRFPR, RAB10, RAB11FIP4, RAB3B, RAB3IL1, RALGAPA2,
RALGPS1, RASA4, RASD1, RASL10A, RASL10B, RASL12, RBBP4, RBCK1, RBFOX3, RBM43, RBSN, RC3H1, REEP1, RELT, REM1, RER1, REXO1, RGS18, RGS7, RGS7BP, RHBDL1, RHBG, RHO, RHOH, RIMKLA,
RIOK2, RIPPLY3, RNF150, RNF222, RNF40, RNF41, RNF6, RNPEPL1, RORA, RPS6KA6, RPS6KL1, RSAD2, RTL10, RUBCN, RUNDC1, RUNX1T1, RUNX3, S1PR1, S1PR3, SACK1H, SAMD5, SAR1A, SASH1, SBNO2, SC5D,
SCAF11, SCAMP4, SCARF2, SCRT2, SDK1, SEC14L1, SEC14L2, SEC14L3, SEC22C, SEC61A1, SEMA7A, SENP5, SEPTIN11, SERPINB8, SERTM1, SESTD1, SETD3, SF3B3, SF3B5, SFXN4, SGPL1, SHANK2, SHE, SHOX, SHROOM1,
SIDT2, SIPA1L3, SLC12A5, SLC12A8, SLC23A3, SLC26A2, SLC26A4, SLC27A1, SLC2A3, SLC31A1, SLC35D4, SLC35E2A, SLC35E2B, SLC38A1, SLC4A4, SLC60A2, SLC66A1, SLC7A1, SLC7A14, SLC8A2, SMAD3, SMCR8, SMG6, SNAP29, SNAPC1,
SNX11, SNX22, SNX9, SOX11, SOX8, SP1, SPATA33, SPDYE5, SPEF1, SPHK2, SPNS2, SPRR1A, SPRYD4, SREBF1, SRSF10, SS18L1, SSH1, SSH2, SSR3, ST3GAL2, ST8SIA3, STAC2, STK35, STK4, STK40,
STN1, STRA6, STRIP2, STUM, STX16, STXBP1, STXBP4, SUDS3, SULF1, SULT2A1, SYAP1, SYT11, SYT14, SYT2, SYT6, SYT7, SZT2, TAFA5, TAOK1, TASP1, TBC1D15, TCF3, TEAD1, TEC, TEF,
TEK, TFAP2B, TGOLN2, THRB, TIGAR, TIPE1, TIPRL, TK2, TLCD2, TM7SF3, TMEM105, TMEM106A, TMEM151B, TMEM185B, TMEM192, TMEM201, TMEM235, TMEM47, TMEM63C, TMEM8B, TMF1, TMIGD2, TMOD1, TMT1A, TMT1B,
TNKS, TNRC6A, TNS1, TOLLIP, TOM1L2, TONSL, TOR1AIP1, TOR1B, TP53INP1, TPPP, TRAM2, TREM1, TRIM29, TRIM66, TRIO, TRIOBP, TRPM6, TSPAN14, TSPAN33, TTC9, TTLL10, TUBB1, TUBD1, TUBGCP4, TXNDC16,
UBE2G1, UBIAD1, UBL3, UBN2, UGGT1, UNC5A, UNC80, UQCC3, USP20, USP42, UTP23, VAMP3, VASH1, VHL, VNN2, VOPP1, VPS41, VPS53, VSTM4, VTI1A, VWA1, VWCE, WDR33, WDR4, WDR82,
WIPF2, WWC1, WWC2, XPNPEP3, XTBD1, YEATS2, YPEL1, YRDC, ZBED1, ZBED2, ZBP1, ZBTB24, ZBTB5, ZBTB8A, ZCCHC14, ZDHHC2, ZDHHC3, ZDHHC7, ZFP3, ZFP42, ZFYVE28, ZHX3, ZMAT3, ZNF106, ZNF107,
ZNF114, ZNF200, ZNF234, ZNF331, ZNF384, ZNF385A, ZNF397, ZNF417, ZNF431, ZNF440, ZNF445, ZNF514, ZNF516, ZNF554, ZNF568, ZNF580, ZNF623, ZNF629, ZNF667, ZNF69, ZNF701, ZNF763, ZNF766, ZNF773, ZNF785,
ZNF805, ZNF81, ZNF91, ZNRF1, ZSWIM5, ZYG11B
